Organism: Arabidopsis thaliana
Source: Gene Ontology annotations
Aspect: biological process
Evidence codes: IMP mutant phenotype

Genes annotated directly (1):
- RIN1 (P-loop containing nucleoside triphosphate hydrolases superfamily protein): involved in, IMP PMID:30834599

GO term: telomerase holoenzyme complex assembly
The aggregation, arrangement and bonding together of a set of components to form a telomerase holoenzyme complex.
Identifier: GO:1905323
Synonyms: telomerase holoenzyme complex formation
Parent terms: is a protein-RNA complex assembly
